Set: mmu-miR-99a
Species: Mus musculus
Database: Enrichr library TargetScan microRNA 2017
Set type: predicted targets of a microRNA
Resource: http://www.targetscan.org/

Genes (262):
Rtp2, Prkce, Itk, Rassf1, Efr3a, Pirt, Trp53i11, Atg7, Tbc1d22a, C2ORF71, Ctps2, Antxr2, Adcy1, Ago2, Ubap2, Cgn, Fmnl3, C9ORF163, Cep85, Trib1, C1ORF115, Hecw2, Fam110d, Nt5c3b, Card11,
Cyp26b1, Chid1, Clmn, Tbc1d25, Ldah, Kcng3, Apool, Cxcl1, Ammecr1, Evi2b, Znrf2, Serinc1, Mkx, Zmym2, Marf1, Sucla2, Ttc39a, Rac1, Nabp1, Cldn11, Rnf150, Coa4, PNLIPRP3, Clns1a, Bend3,
Acvr2b, Rmnd5a, Hnrnpu, Ankrd33b, Synpo2, Atpaf1, Trdn, Knstrn, Nuf2, Ptpro, Kbtbd8, Fzd8, Txnip, Scn1b, Seh1l, Stbd1, Fgd4, Mdm4, Npat, Cdk7, Aqp2, Spata13, Prdm1, St3gal2, Tfdp2,
Map2k6, Cdr2l, Dtx3l, Nup58, Tspyl1, App, Arpp19, Zfp202, Anp32e, Mbnl1, Klf8, Hs3st2, Hs3st3b1, Ablim2, Scpep1, Grik3, Ifi44l, Gpr68, Lrrc41, Prmt5, Rem2, Prpf4, Nipbl, C3ORF18, Raver2,
Osbpl6, Ttc28, Bag1, Baz2a, Kif5c, Peak1, Stra6, Cubn, Bmpr2, Naa30, Vash1, Nxf1, Odad3, Arhgap22, Cpped1, Kdm7a, Elfn1, Mtss2, Mtor, Git2, Slc25a47, Comp, Pdp2, Slc26a3, E2f2,
Atp8b2, Erich1, Akap11, Thap2, Fmod, Ccdc191, Zswim5, Dync1li2, Wdhd1, Dsn1, Orc4, Ovol2, Srrm3, Epb41l4b, Klhl3, Akain1, Minpp1, Tgfbi, Grhl1, Ctsc, Jph1, Ctdspl, Ranbp10, Mtmr3, Otud3,
Ptprt, Slc5a3, Trim66, Dzip1, Tlcd5, Dsel, Col4a6, Dram1, Gatad2b, Erlin1, Ube2k, Osbp, Sidt2, Lpin1, Ppara, Socs4, Lgi4, Gria4, Foxp4, Scml4, Nhsl1, Cda, Tnf, Dlgap2, Sele,
Samhd1, Ppp2r5c, Sin3a, Crabp2, Nkiras2, Agpat4, Raph1, Lrrc8b, Nkx3-1, Zzef1, Acsl4, Slc29a3, Trib2, Ap1ar, Igf1r, Cep83, Slc44a1, Kdm6b, Scd1, Col4a4, Gnao1, C2ORF88, Fzd5, Prtg, Smarcd1,
Smarcc1, Camta1, Scaf11, Stxbp5, Fgf21, Impdh1, Ralgps2, Cadm4, Epdr1, Myo15a, Nox4, Enpp6, Rad51c, Mcmbp, Tmem252, Pds5b, Rora, Tef, Hdac9, Vstm4, Tmem229a, C16ORF87, Zbtb7a, Mctp2, Grm5,
Ppfia3, Abhd2, Map3k13, Eif4ebp2, Fgfr3, Hoxa1, Hcfc1, Man1b1, Arl4c, Denr, Taok1, Txlnb, Smarca5, Wars1, Ppp3ca, Icmt, PRR23C, Kif24, Insm1, Setd1b, Sh3pxd2a, Wnt3a, Ccdc32, Asxl2, Ift81,
Vps37c, Slc39a4, Helz, Dolpp1, Rrp1b, Elk4, Ddhd2, Arhgef12, Il33, Wdfy3, Rab3b, Edem3
